Prostate_Hong04_27genes
Homo sapiens, GeneSigDB

Table 2 Fold changes of specific genes in PC3 cells treated with EMP for 6  36  72 h

Tissue: Prostate
Study organism: Human
Platform: affy_U133A
Source paper: PMID 15159021, table21

Genes (22):
- EIF5 (eukaryotic translation initiation factor 5)
- KCNJ15 (potassium inwardly rectifying channel subfamily J member 15)
- SKP2 (S-phase kinase associated protein 2)
- MAP3K2 (mitogen-activated protein kinase kinase kinase 2)
- AKT3 (AKT serine/threonine kinase 3)
- DUSP4 (dual specificity phosphatase 4)
- CDC25A (cell division cycle 25A)
- EMP1 (epithelial membrane protein 1)
- CCNA1 (cyclin A1)
- EGFR (epidermal growth factor receptor)
- CCNG2 (cyclin G2)
- PPP1R15A (protein phosphatase 1 regulatory subunit 15A)
- BCL2L1 (BCL2 like 1)
- ATF5 (activating transcription factor 5)
- CCNE2 (cyclin E2)
- IL1A (interleukin 1 alpha)
- KRT6A (keratin 6A)
- GTF2H1 (general transcription factor IIH subunit 1)
- KRT17 (keratin 17)
- EIF4A2 (eukaryotic translation initiation factor 4A2)
- IL24 (interleukin 24)
- SLC4A2 (solute carrier family 4 member 2)
